# leukocyte differentiation (GO:0002521)

Organism: Mus musculus
Source: miEAA, GO Annotations indirect mature

microRNAs (34):
- mmu-miR-124-3p
- mmu-miR-125b-1-3p
- mmu-miR-133a-3p
- mmu-miR-145b
- mmu-miR-150-5p
- mmu-miR-181a-5p
- mmu-miR-1931
- mmu-miR-19a-3p
- mmu-miR-19b-3p
- mmu-miR-1a-3p
- mmu-miR-200b-3p
- mmu-miR-206-3p
- mmu-miR-340-5p
- mmu-miR-344d-3p
- mmu-miR-344e-3p
- mmu-miR-362-5p
- mmu-miR-369-3p
- mmu-miR-374b-5p
- mmu-miR-410-3p
- mmu-miR-466d-5p
- mmu-miR-466f-3p
- mmu-miR-466h-5p
- mmu-miR-466i-5p
- mmu-miR-466j
- mmu-miR-466k
- mmu-miR-466l-3p
- mmu-miR-466l-5p
- mmu-miR-466m-5p
- mmu-miR-466n-5p
- mmu-miR-467f
- mmu-miR-669f-3p
- mmu-miR-669m-5p
- mmu-miR-679-3p
- mmu-miR-875-3p
